Organism: Xenopus laevis
Source: Gene Ontology annotations
Aspect: biological process
Evidence codes: IEA electronic annotation; ISS sequence or structural similarity

Genes annotated directly (2):
- cep120.L (centrosomal protein 120kDa L homeolog): acts upstream of or within, IEA
- nudt16.L (nudix hydrolase 16 L homeolog): acts upstream of or within, ISS

Further genes annotated to more specific terms (24):
smc5.S, cdc25a.L, ndc80.S, nsmce2.L, ccnd1.L, cspp1.L, XB5832479.S, cdc25c.S, cul3.S, tpr.S, rock2.L, cul3.L, cdc25c.L, plk1.S, cdc25b.S, cdc25b.L, plk4.L, cdc25a.S, rock2.S, XB5832479.L, aurkb.S, cdc7.L, aurkb.L, rrm1.L

GO term: positive regulation of cell cycle process
Any process that increases the rate, frequency or extent of a cellular process that is involved in the progression of biochemical and morphological phases and events that occur in a cell during successive cell replication or nuclear replication events.
Identifier: GO:0090068
Parent terms: is a regulation of cell cycle process; is a positive regulation of cell cycle
Regulates: positively regulates cell cycle process
Child terms with annotated genes: positive regulation of centrosome duplication (2); positive regulation of cytokinesis (3); positive regulation of mitotic nuclear division (4); positive regulation of sister chromatid cohesion (2); positive regulation of centriole replication (1); positive regulation of chromosome segregation (2); positive regulation of G0 to G1 transition (1); positive regulation of mitotic cell cycle spindle assembly checkpoint (2); positive regulation of cell cycle phase transition (14); positive regulation of chromosome separation (4)
